Transcription factor: RARG (retinoic acid receptor gamma)
Species: Homo sapiens
Database: ChEA3 tissue library, lung
Content: genes co-expressed with the factor in samples of this tissue

Co-expressed genes (300):
CRABP2, PROM2, FBXO36P1, AC005077.14, RP11-88I21.1, FMR1NB, SLC16A3, OR56A3, HTR2C, MAEL, MAGEA8, PTPA, HMGA1, SYCE1, RP11-344N17.15, NPBWR1, RP11-344N17.3, DVL1, RBBP8NL, ADAM15, HOMER2P1, CIB3, NKD2, LTBP3, NXF2,
EVPL, MB, ARL14EPL, PAGE5, SEMA4B, GANAB, LRRC8A, RP11-754I20.1, COX7B2, INF2, LYPLA2, RNF17, MTSS2, RHPN1, DSCR8, OR56A1, CSAG1, GTF2IP6, DHRS2, FASN, GAGE13, NELFB, MAGEA2, RP11-21I4.3, WNT9A,
PLCB3, HDGF, PCDHGA2, MAGEA3, SPMIP9, TRAF7, AC018696.1, RP11-344E13.1, PANX3, RPL8, NIBAN2, NIPSNAP1, CD276, MAGEA2B, TUFMP1, LPCAT4, CTBP2P7, RP11-715L17.1, APOOP2, AC012501.3, ACTG1, EPHA2, SHBG, PPFIA3, PDP1,
RAC1P9, GUCA1B, PRSS22, OR51B4, AC009237.11, UBQLN4, MST1R, ZFYVE19, PYCR1, FER1L4, RP13-685P2.7, SPINT1, RAI1, AC126544.4, WDR45B, TMEM129, SMAD3, NHSL3, FOXRED2, LLNLF-191C12.1, ENO1, MROH6, MOCS1P1, AGRN, CAB39,
PGAM1P7, PCDHB6, VCX3B, HLA-K, TPD52L2, SPTBN2, AC006115.6, RP11-78F17.3, PCDHA2, MAGEA12, SMC1B, CAPN1, SMARCD2, PEX6, SLC26A6, MAGEA6, LMTK3, ITGA3, TAB1, OR8Q1P, PCDHA3, DDOST, EEF1G, CNTNAP4, CDH3,
AL662852.1, AL929561.1, BX248413.1, CR388407.1, CR547123.1, CR933783.1, CBLC, SCRIB, LY6K, PACSIN2, MAP3K9, AF186192.5, AP1S1, UBE2O, RP11-167P23.4, LINC03040, SCYL1, CSH2, CHPF, VN2R19P, BTBD2, VN1R85P, DLG3, TMEM250, ESRP1,
ZNF733P, LIMK1, RCC2, ELMO3, CSAG3, APH1A, PYGO2, TUT1, PCDHGA11, SAPCD2, GPR107, STX1A, NKX1-2, LRP5, FGFRL1, IFITM10, NT5E, NTN1, AAMP, OR6L1P, AC109829.1, KLK4, TPCN1, RP11-295K3.1, CSAG4,
PTPRU, OR52N2, BCL9L, FIBCD1, ZNF768, ADRA1B, GRIN1, ENTPD6, TINAGL1, PKM, PIAS3, OR2H1, ANKS6, NGEF, ZNF512B, KLHL5, FBXL19, WRNIP1, ATP8B3, MTA1, ISY1-RAB43, TGFA, DRC10, P2RY2, ZNF598,
TEX19, USP24P1, PLEC, SLC2A4RG, SREBF1, CSAG2, SPINDOC, KLK6, RTP2, EHBP1L1, TSSK5P, PHLDA1, TTC9, NACC1, TTLL12, LAMA5, RAC3, RP11-263F14.3, SHB, ELFN2, RP11-72M10.4, PCDHGA12, RP11-565P22.6, SAP25, ACP6,
EPN3, RAB1B, ZNF865, PHF2P2, CCAR2, VARS1, AC090945.1, MRPS36P5, ADGRF1, MOGS, SRPX2, AC009237.2, GLI4, TOR4A, CD109, RNF224, CTBP2P1, SEMA4C, TNFRSF21, STRN4, GRHL2, MTCO2P32, BAG6, TNNT1, CBX6,
CYSRT1, ZNF318, SLC25A15P4, NR2F6, EIF4A1P12, LMNA, MYEOV, VAV2, CPHL1P, GAGE1, MTA2, FBXO41, IFFO2, DLST, HCG4, TACC3, CCNB3, SNCG, PYGB, VCX3A, SART1, XPO7, ATXN2L, VASN, CST9LP2,
PLXNA1, SNX18P24, SREBF2, INHBB, DAGLA, SACK1H, CU104787.1, NXF2B, SLC2A1, CLSTN1, RASGEF1C, MEAK7, TMEM270, AC027612.4, PCDHA1, GRIN2D, AACSP1, RNF26, LHX1, EPN2, CPSF1, OR8A1, EIF3H, SH3GLB2, GAPDHP22
